negative regulation of mitotic metaphase/anaphase transition
Homo sapiens, Gene Ontology annotations

Any process that stops, prevents, or reduces the frequency, rate or extent of the cell cycle process in which a cell progresses from metaphase to anaphase during mitosis, triggered by the activation of the anaphase promoting complex by Cdc20/Sleepy homolog which results in the degradation of Securin.

Identifier: GO:0045841
Synonyms: down regulation of mitotic metaphase/anaphase transition; down-regulation of mitotic metaphase/anaphase transition; downregulation of mitotic metaphase/anaphase transition
Parent terms: is a regulation of mitotic metaphase/anaphase transition; is a negative regulation of mitotic nuclear division; is a negative regulation of mitotic cell cycle phase transition; is a negative regulation of metaphase/anaphase transition of cell cycle; is a negative regulation of mitotic sister chromatid separation
Regulates: negatively regulates metaphase/anaphase transition of mitotic cell cycle
Child terms with annotated genes: mitotic spindle assembly checkpoint signaling (29)
Aspect: biological process
Evidence codes: IBA biological aspect of ancestor; IDA direct assay; IEA electronic annotation

Genes annotated directly (3):
- FBXO5 (F-box protein 5): involved in, IDA PMID:11988738; IDA PMID:15148369; IDA PMID:16921029; IBA
- RAD21 (RAD21 cohesin complex component): involved in, IEA
- USP44 (ubiquitin specific peptidase 44): involved in, IDA PMID:17443180

Further genes annotated to more specific terms (29):
APC, ATM, BIRC5, BUB1, BUB1B, BUB3, CDC20, CENPF, HASPIN, IK, KLHL22, KNTC1, MAD1L1, MAD2L1, MAD2L2, NDC80, NUF2, PLK1, SPC24, SPC25, SPDL1, TEX14, TPR, TRIP13, TTK,
ZNF207, ZW10, ZWILCH, ZWINT
